Phenotype: Reduced erythrocyte adenylate kinase activity
Species: Homo sapiens
Database: Human Phenotype Ontology gene annotations
Description: Activity or concentration of in the level of adenylate kinase (EC 2.7.4.3) in erythrocytes below the lower limit of normal. Adenylate kinase is a ubiquitous monomeric enzyme that catalyzes the reversible conversion of MgATP plus AMP to MgADP plus ADP and contributes to homeostasis of the adenine nucleotide composition in the cell.
Identifier: HP:6000558
Parent terms: is a Abnormal erythrocyte enzyme concentration or activity

Genes with this phenotype in their diseases (1):
- AK1 (adenylate kinase 1): hemolytic anemia due to adenylate kinase deficiency (OMIM:612631, 6/6)
